Organism: Homo sapiens
Source: ChIP-Atlas target genes
Method: ChIP-seq peaks within 1 kb of the transcription start site, averaged over public experiments; at most 1,000 genes are listed

Genes ranked by mean peak score (641):
EXOSC6, PEX39, RIT1, ZNF580, SCRIB, SCAMP3, CHMP2A, TIMM13, PYGO2, LOC101928120, DDAH2, MRPL53, MTRNR2L8, EPN1, PMF1-BGLAP, PMF1, NRAS, DVL2, FAM131A, POLG2, SNAPC5, INPP5E, CRTC2, MRPL28, SUMF2,
SECISBP2, AMDHD2, EDC4, B3GALT4, LENG9, CDH24, POLD1, ZNF875, ABCA7, GSTO2, ZNF513, PRKRIP1, CHD8, SIRT7, RGL2, C20orf144, TMEM160, GPN2, FAM174C, THOC6, HCFC1R1, POMZP3, MTRNR2L2, VTI1B, ARFGAP2,
ZNF587, NUMBL, C5orf24, NANOS1, MDP1, SRRT, CDYL, RALGDS, NAT10, MRPL24, DIDO1, GABARAP, USF2, DNAJB14, DHRS11, AKAP8, ST3GAL3, FBXW9, SACK1E, KRTCAP3, CCDC34, NDUFS3, KBTBD4, NDST2, GRWD1,
DNAJC9, SRA1, KRABD2, JMJD8, SYNRG, SYCE2, MOV10, MMP24OS, MMP24-AS1-EDEM2, COX20, RRP36, FIS1, CCDC97, EHMT1, FLOT1, TMEM179B, ORAI3, DONSON, SH3BGRL3, KTI12, INPP5K, C18orf32, PABPN1, TSSC4, CCNDBP1,
ZFTRAF1, RAD23A, ATP5F1E, ZNF446, SCFD1, PRKAG1, NAPRT, TLCD1, SIPA1, GPAA1, GPR137, PSMA6, CUL7, TNFRSF19, GBA1, SETD6, ROGDI, NAT14, CDC6, DPM2, ACIN1, POLB, C8orf82, RAB1B, IPO4,
TUBGCP6, TOMM40, ZFAND1, VPS28, PACS1, GGN, C19orf53, POP5, ELMO3, PRRT2, POM121C, RGPD2, RGPD1, GANAB, IRF7, CCAR2, SGSM3, SYNE4, PDE8A, PRAF2, CYRIB, MYG1, PA2G4, NOP16, HIGD2A,
FDX2, MPV17, BACC1, IMPDH2, WDR90, FLOT2, HAX1, DPH7, CCDC138, THAP3, MAZ, RIPK1, RCE1, CS, ZC3H10, CD68, TRABD, CHEK1, ZNF432, COQ3, SELENOH, ATAT1, SYT5, SURF6, FAM53B,
SDHD, HECTD2, CPSF1, PHF1, SUPT16H, POLR2C, EEF1AKMT1, BSCL2, TBK1, SIX5, DALRD3, CEMP1, TMC4, C5orf15, RBM4, PPFIA4, TMEM35B, DECR2, E2F6, MSTO1, IDI1, WDR24, THOC1, RBAK-RBAKDN, RBAK,
TOM1, PPP4C, MATR3, MRM1, CELSR3, TRMT112, PRDX5, NOP2, SIGIRR, OVCA2, TEX22, MGAT1, GATD3B, GATD3, GTF2A2, CCDC85B, PCBP2, NUDT17, TTLL3, TEDC2, GPS2, WDR6, TMEM230, TAOK2, MIS18A,
STYX, CFDP1, AGBL2, VARS2, PCBP4, NR2C2AP, ZNF586, ZMAT2, TMEM120A, VPS39, SNX16, SERINC4, PIP5KL1, HYPK, TMED1, SRSF11, SLC39A6, TM7SF2, SCO2, LRRC73, ZNF211, LZTS3, HMCES, C1orf74, ECI1,
CSNK1G1, BCAP29, ADSS1, ZNF34, MPHOSPH8, TMEM223, NUDT16L1, FASTK, ARL6IP4, ZNF776, TSTD1, ZNF653, NPM3, SCN1B, IMPA1, CD320, IRF2BP1, INTS10, HRAS, FUT1, ZNF609, PLPP5, ZNF581, MRPL33, BCAR1,
DAPK3, PSRC1, IRF9, HSD17B8, TEDC1, CCDC30, ZNF575, KRABD5, NOLC1, TAF10, MAPK8IP3, POLR2J3, REXO1, PDF, ESAM, DDX56, PBXIP1, COX16, LPAR2, TJP3, TXNDC17, KIAA0753, ABCB6, MROH6, TOMM6,
NAGPA, MAN2C1, JMJD7-PLA2G4B, JMJD7, GGA2, PSMG1, PSEN1, MRM3, GLOD4, VPS9D1, LAMB2, HNRNPL, TSPAN31, SELENOO, SEC31A, ADNP, ZNF17, SMG8, MYCBP, TYSND1, USP3, SNAP47, LIN37, C16orf46, ZNF35,
IFT70B, SYT7, SLC50A1, AJM1, ABCF3, PLEKHG4, CCNL2, ZNHIT2, POFUT3, U2AF2, RCCD1, KDSR, GMPPB, EFNB2, CXorf38, TM9SF1, RPS15, RHOT2, PPP1R35, NOL7, DNAH2, MARVELD2, CAMSAP2, WHR1, DXO,
USP21, MRPS28, ZBTB14, SLC25A42, LAMTOR3, TRIP6, RABGEF1, MRPL12, GET4, DYNLRB1, BCAM, SMARCD2, PRKD2, ARID1A, RUFY1, RRP15, NECAB3, CUL9, ZNF865, RNF225, ICAM4, DENND4B, CISD3, ZNF552, IL17RC,
C6orf47, TP53BP2, MRPL40, HIRA, SFXN5, PPP6R1, PIP4K2B, ZNF8, SLX4IP, MSH4, CCN2, TAPBP, LNPEP, GLI1, TTC33, HNRNPF, GEMIN7, EFCAB12, NFATC4, KIFBP, KAT2A, PUSL1, FANCG, CDK5R1, ADK,
SMN2, SMN1, SLC35E1, KLC2, CYBA, USP49, MAP4K2, H1-2, CASZ1, ZBTB12, SLC35A2, RBPJ, GTF2H2C_2, GTF2H2C, GNAI2, C2, ADGRL2, UNC45A, SFT2D3, HIRIP3, GPX1, C8orf76, TIGD3, SLC25A10, SCAMP1,
RBM23, FBXL5, ERCC5, CAPS2, UBE2C, PAK2, CHAC2, CDKN2D, TMEM132A, TLCD2, MRPL41, MAML1, LSM5, COX18, CEBPD, ZNF761, ZNF567, ZNF410, NDUFA2, IK, HBQ1, CRACR2B, CCDC107, SNRNP25, POLR3K,
PIGM, ZNF846, OGG1, KANSL3, DDX41, SYTL1, SOD2, PPFIA3, C19orf73, ACAT2, PSMB10, POLR2H, DNAJC5, CHAF1B, ZNF888, TMF1, TMEM101, SPEF1, H4C12, EIF4A1, DNTTIP2, DCAKD, INTS15, ACOX3, TPM4,
SPAG5, SLC25A22, H4C8, CAPNS1, C17orf58, TXLNA, SNRPB, RPS5, IL10RB, FBXO16, EMX1, C22orf39, AAR2, KPTN, B3GAT3, VCPKMT, SEPSECS, MIEN1, KLHL11, YJU2B, ZBTB6, VEZF1, TFPT, PWP2, PRPF31,
PLK1, NAXE, LOC102724159, BAG6, ARL6IP1, XRN1, TSFM, RAB24, PRELID1, PPP1R37, GLE1, CDK16, CASP2, C16orf95, ZNF77, DHRS4L1, SF3A3, RCL1, NCOA7, MRPL34, GPR137B, CEP192, TUFT1, SMDT1, NME3,
CYC1, USE1, SORT1, MTSS2, RAP2A, MRPS26, H4C15, H4C14, TRIM37, SF3B6, SDHAF1, MED26, TRAPPC14, JTB, GCHFR, FAM228B, MNMIP1, NDUFA6, DDX59, TRAPPC9, RABIF, MLH3, SLC71A1, CD2BP2, AURKAIP1,
ATG14, TEX52, PRR7, NEK9, KCNJ4, ZFP36L1, ROMO1, NFS1, SUOX, GCLC, TNPO2, PHKG2, TUSC2, TBX6, CSRNP2, DDIT3, CLIC3, TMEM144, TM9SF2, H3C15, H3C14, CDK11A, ADRM1, RTBDN, RPP21,
MC1R, H2BC4, H2AC6, SMTN, WDR83OS, WDR83, MLX, CHST14, APOE, WDR27, THOC5, MBD3, JMJD4, EPS15, C6orf120, AIFM1, ZC3H3, SMIM26, RBP5, ENOSF1, CLSTN3, SLC35A5, SLC12A6, DNAJC4, ATG3,
ANAPC4, EML2, UCKL1, TRNAU1AP, PSMC3IP, NDUFB2, MTF1, ANKRD13D, SEMA4B, HMGN2, CENPA, TRAF4, SSH3, PGGT1B, FGFR4, STRADA, NPAS1, DIABLO, DCK, WWOX, TMEM80, DEAF1, VPS4A, NADSYN1, SLC39A1,
NCKIPSD, GMCL1, CREB3L4, SLC33A2, H1-5, FAIM, APBB2, ZNF584, TRIM47, FAAH, EHBP1L1, ZNF688, ANKRD12, AGO3, FBXO4, TLN2

Factor: FXR1 (FMR1 autosomal homolog 1)
